Organism: Caenorhabditis elegans
Source: Gene Ontology annotations
Aspect: biological process
Evidence codes: IBA biological aspect of ancestor

Genes annotated directly (3):
- viln-1 (HP domain-containing protein): involved in, IBA
- gsnl-1 (Gelsolin-like protein 1): involved in, IBA
- fli-1 (Protein flightless-1 homolog): involved in, IBA

Further genes annotated to more specific terms (20):
- aipl-1 (Anaphase-promoting complex subunit 4-like WD40 domain-containing protein)
- arx-4 (putative actin-related protein 2/3 complex subunit 2)
- arx-6 (putative actin-related protein 2/3 complex subunit 4)
- ced-3 (Cell death protein 3 subunit p17)
- ced-4 (Cell death protein 4)
- ced-9 (Apoptosis regulator ced-9)
- cyk-1 (WAPL domain-containing protein)
- ddl-1 (WASH complex subunit homolog 3)
- egl-1 (Programmed cell death activator egl-1)
- exc-6 (Excretory canal abnormal protein 6)
- F53E2.2 (Actin-depolymerizing factor 1)
- ifas-1 (PUD1_2 domain-containing protein)
- ifas-2 (Inducible FAScin Domain containing)
- ifas-3 (Ig-like domain-containing protein)
- inft-2 (FH2 domain-containing protein)
- ric-7 (CRAL-TRIO domain-containing protein;DUF1336 domain-containing protein;uncharacterized protein)
- ttc-17 (TPR_REGION domain-containing protein)
- twf-2 (Twinfilin)
- unc-78 (Actin-interacting protein 1)
- wshc-5 (WASH complex subunit strumpellin)

GO term: actin polymerization or depolymerization
Assembly or disassembly of actin filaments by the addition or removal of actin monomers from a filament.
Identifier: GO:0008154
Parent terms: is a actin filament organization
Child terms with annotated genes: actin filament polymerization (11); actin filament depolymerization (10)
